Familial Amyloid Polyneuropathy, Type V
Homo sapiens, DisGeNET, all sources

UMLS: C0155127
Class: Disease or Syndrome

Score 0.3 or more (1):
TTR

Score 0.1 to 0.3 (3):
TGFBI, GSN, OSMR

Score below 0.1, mostly text-mined (4):
CYLD, TACSTD2, TNMD, MFT2
